NCC021
Homo sapiens, Harmonizome dataset COSMIC Cell Line Gene Mutation Profiles

cell line derived from -666 (Catalogue of Somatic Mutations In Cancer)

Set type: cell line
Association: gene-cell line associations by mutation of gene in cell line
Measurement: gene mutation by data aggregation

Genes (588):
FANCL, TMEM79, GYS2, CNNM2, GSDMD, ZNF749, CIZ1, GSTT2, ASPN, FASN, GPR83, MMRN1, SPAG6, ORC2, MAP1A, VPS13B, SPATA7, LRRC36, TSC22D4, SLC9D1, TCF4, BCAM, ASPSCR1, FOXE1, GLDC,
MUC17, CA1, KMT2C, HIBCH, DOCK2, CREB5, MYO1G, COL5A3, SYT15, GBP2, TNP1, TATDN3, TRMT1, CCR2, SMARCC2, ZNF33A, NRF1, LMF2, PRLR, CFHR2, EFHC2, PDCD11, NSUN5, ZSCAN9, CUBN,
PRDX4, CDC42BPG, ABCC9, CACNA2D1, ABCB8, ADPGK, ITGA8, STK32A, MTIF2, OTOL1, TRPC7, SLC9B2, PTPRO, FHIP1A, NIPA1, CLIC5, PLCXD3, WNK3, CHRNA1, ITPR3, PCDHA12, IFT70B, CCDC28A, GOPC, VPS11,
SND1, NAMPTP1, SEC24D, CTH, SEC16B, PCDHB11, PAN3, FRMD5, TUBB3, ADAM15, ABCD2, LARGE1, NDUFV1, NAGS, AOC2, ZBP1, PGS1, VPS13C, SWT1, SMC2, PSG2, ANKRD11, PLEKHA8, USP26, GABRB1,
ZDHHC24, PER3, SYBU, ZNF556, RAB8A, PGGHG, PLAGL1, SNCB, MPL, CEP164, CSMD1, CHMP6, TRIM15, TTLL4, SYT12, NUMA1, DOP1A, LFNG, HAPLN4, SPSB1, METRNL, NBPF12, PLEKHG7, PEAK1, SPAG1,
SEC24B, FRMD4A, SCRIB, PDGFB, DNAH9, PRSS12, CHRNB2, IGFN1, ICAM1, GIT1, IQGAP1, NKD2, SIGLEC1, KLHL42, SEMA4B, CEP70, TMED2, MYCBP2, TMIGD1, PDE4DIP, HMBOX1, CHD7, VPS33B, POU5F2, RPP30,
APOBEC3A, OR8D1, MEX3D, COL6A6, DCHS2, RCBTB1, PTGR2, ZHX3, CUL7, UBR4, KLHL12, ADGRE2, FRS3, FGFRL1, MAST3, ZNF45, ENDOU, KAAG1, PLXNA1, MSH6, HEATR5B, LIPC, ADNP2, EDC4, F2RL2,
COL4A2, MDN1, EVPL, ZNF791, COL7A1, PIWIL1, ZNF467, AXL, MST1R, EXOC4, CACNA1B, GUCY1A2, GPR63, KCTD10, CLDN6, OGFR, TRPM2, KIF2C, PCDHGA2, SVOPL, UROD, CRIM1, PHEX, ZSCAN31, PSG6,
GTF3C5, SEZ6, FSCN2, PUS1, CEP97, RP1L1, PCDHA8, ERCC8, PARVB, FOLH1, LHX9, ATP6V1B1, FSD2, IL32, BAHCC1, CDH23, MIOS, DCTPP1, PKD1, RAB3IP, PRPH2, PLIN4, CRB1, SH3GL1, WASH3P,
UBXN6, TANK, FLOT2, PRKCA, PRG2, CDKN3, CEP95, EEF1B2, SNX8, NBN, EMILIN2, UNC13A, MMP24, TANGO6, DYNLT1, RPTOR, GOSR2, PCBP4, DEAF1, CTDSPL2, NRP2, ACIN1, NOS3, RINL, CALY,
EPB41L1, DNA2, CYP24A1, MTERF3, PHF2, HLA-C, PCDH15, PACRGL, GPRC6A, CAPN9, ATP7B, TAF1L, COL21A1, XPC, RAB11FIP5, RGS12, TNN, MYH10, FRAS1, MDFIC, BOD1L1, EXOC8, ABL1, MUC4, RAPGEF4,
ATP8B2, ZNF516, ABCC12, AP2A1, CASP5, LMTK3, ITGAX, C2CD3, SSC4D, MYO3A, PRDM16, CES1, TPRG1L, GTF2I, CFDP1, TRIM40, PEAR1, ASL, CLSTN3, SLC22A5, VCAN, MYOZ1, AEBP1, ARHGAP40, NPHS1,
MLXIP, TNR, HIGD1B, LRCH4, CCDC142, ANKFN1, OR4E2, NCOR2, EDIL3, ZNF512B, USHBP1, TRIM16, DGKA, ST14, KCNJ1, HCN1, CRIPAK, GEMIN5, USH1G, GRM4, NOMO1, RNF157, CNTNAP2, LMNB2, LRP2,
LILRA2, NCKAP5, H4C8, IPO11, PNKD, LRIG1, PCDHB10, IFT70A, MEIS3, MRPL44, AP5Z1, TP53, RND2, NDST1, PGLYRP1, CACFD1, PKP2, LIPK, WNK4, CARS2, AFG1L, ABCA3, ABCA5, GSDMC, GREB1,
MYO18B, URB1, POPDC1, PGLYRP3, ITGA10, FLG, FGD6, ZC3H7A, LRBA, WDR27, ATP13A4, DMBT1, ADAM12, TOR3A, PLXNA4, MCM9, ACP6, SLC26A9, OR9A2, CDHR5, MRPS12, RYR3, SMTN, TRDN, SERPINB5,
ZFR2, ZNF438, NUTM2F, ZNF644, LPAR2, BDP1, FOXK1, GET4, WDR12, SCEL, PCDHG@, HOXC12, PSME4, CEP89, HBEGF, KIR3DX1, HAS1, SIRT6, MMP21, MMP25, TEX101, MRPL32, DOLPP1, INPP4A, DGCR8,
CPTP, GAB1, CHST8, MFN1, NCAPD2, CFAP43, STAC2, SLC35A4, ANKRD36, DSCAML1, GALNTL6, ZNF576, ZMIZ1, CACHD1, GABRA1, AQP12B, CAB39L, P2RX7, GDF11, MAP2K3, TTC6, IL1R1, TAS1R2, COL22A1, DDX6,
RBM6, USP32, TTLL10, ECPAS, NRG1, LRFN4, MUC16, TCOF1, TAF6, LRIT2, PTX4, PCDHA5, RGL3, BLK, RAB36, KCNT1, DTX1, CCDC180, ADCY8, FUT7, HPS4, PLEKHG4B, OXNAD1, MAPK14, ECHDC1,
ARMC8, RPS6KA1, ARHGEF1, MANBA, GTF2IRD1, KIF27, MRRF, ZNF638, CEP57L1, COL2A1, MYO16, TNFRSF8, SUN3, EFCAB5, XYLT1, LSM14B, SLC35H1, MRPS18B, KRTAP10-3, CDS2, CAVIN1, STYXL2, RAET1G, SEL1L2, LDLRAP1,
MTHFD1L, LENG8, TLR1, LAMA3, RAI1, PRMT1, THBS3, ACADS, SENP5, SLFN5, PAPSS2, ZBTB22, UBE2G1, NLRC5, KLRC3, SAA1, KRT16, RIOX2, XYLT2, TTC24, TAB1, OR5B12, ABHD8, SPAST, SPOCD1,
TRIO, ATR, CLEC2A, FNDC9, FOXS1, KAT6B, TAF2, B4GALNT3, EPHA3, SHCBP1, HIVEP3, TTN, TMCO4, DCAF17, NNT, CLVS2, EPHB6, SCN10A, CAPSL, GALNT8, ITGB4, PIGL, PRDM2, SBNO2, FLVCR2,
TMEM131L, SLC25A51, ZNF646, SYNE2, CPT1C, TLN2, ADAR, APBA3, SPON2, DMTN, TCTN2, PPCDC, OSCP1, WWP1, UGT8, P4HB, EIF4G3, TRIM31, ZNF320, TIE1, ITGA1, ADGRG7, RASGRF1, RORB, SLC4A2,
KIR2DL3, RTKN2, LTN1, CD163L1, ELOA, VCL, RGS14, SYN3, DDX60L, ZNF554, ZNF318, RBM39, BEND6, RUNX3, BNIP1, COX20, CST4, FDXR, SPON1, ZNF106, AKAP12, HNRNPUL1, SYCN, ATP13A1, FAM184B,
OR5K4, UMPS, PRPF40B, ACACA, RYR1, EDN3, MBD3, ANGPTL2, POLA1, NOX3, PCLO, LRFN1, GOLIM4
